Organism: Homo sapiens
Source: RegNetwork

Targets (4):
ANXA5, HTATSF1, SUPT5H, XRCC5

Regulator: SUPT4H1 (SPT4 homolog, DSIF elongation factor subunit)
